# CORL23

Organism: Homo sapiens
Source: Harmonizome dataset Achilles Cell Line Gene Essentiality Profiles
Set type: cell line
Association: gene-cell line associations by sensitivity of cell line to gene knockdown
Measurement: relative cell proliferation

disease: carcinoma, large cell (Cell Line Ontology, CLO_0002585)

Increased fitness (242):
OR2L13, ZBTB45, ASL, NAAA, CCNT2, ZNF248, KRT18, MSMO1, KCNJ15, ZFP91-CNTF, AGPAT3, ZRANB1, CYP2A13, PIK3CG, OR2G2, CARM1, TRIP6, KHSRP, KRT13, ARHGEF15, CNTF, BRPF3, RGL4, ARAP3, MTHFD2,
PNPLA6, BCHE, GSDME, SOAT2, FGF13, ARHGEF3, LOC729739, PTGFR, ZNF143, MYLIP, SEC24D, NCOA2, PPM1A, ZBTB33, PRKDC, BHMT2, CCND3, SULT1C2, SYT4, C1orf87, DMRT3, TRPM3, GALE, STX12, MEX3C,
SAMD4B, ACTL8, TRIP12, KRT6A, KCTD10, VPS26A, MFSD11, UBE2D2, FBXO17, MKX, GTF2I, PDP1, STK17A, HOXC5, RNASE4, ACHE, KRT28, EIF2B5, PARP14, ALDH2, GCM1, TSC22D3, VPREB1, RGS18, SIRPA,
TIGD6, SYT15, PRKCI, SPTLC2, DSG4, SP7, RPL22, IMPA2, GPM6B, STAT6, LTB, PHKB, CNTFR, SLC26A1, ADAM9, RTP1, ATP5F1D, TUBB2A, CABP1, USP32, SALL1, TSPAN17, TMPRSS11D, EOMES, AIRE,
NR0B2, FBH1, LOC256374, BMPR1A, WFDC10B, GIMAP4, DDX3X, ZNF584, PSKH2, AP2S1, IMPG2, PDE6D, ZNF460, DRG2, LMO1, YPEL2, LRRFIP2, TRIML1, PTH2R, SUMO2, THPO, TDRD9, CLK3, JUP, KCNJ9,
CST11, CLCA1, TAS2R20, CASP14, ZNF135, PROKR2, AHR, POLL, CSF2, SSB, RGS19, KIF5B, TRPV6, HHEX, AOX1, H2BC18, KDM4A, CPN1, CAMK4, H4C5, ECI2, RIN2, KIF16B, TFDP2, TBX3,
IGF2BP1, GOT2, SBNO1, ARSB, EPB41, PSEN2, POLE2, H2BP1, MLLT1, RB1CC1, SLC22A9, ANPEP, DUS3L, WDR44, SLCO4A1, DEFB1, SLC9A8, CST4, CERS5, GLE1, UHRF2, EIF3H, ARNT, DRP2, DHTKD1,
PREB, ZMYND11, ZNF556, SREBF2, RAX, BUB1B, TUBA3C, ADAR, SUOX, AGAP3, KATNB1, FXYD7, ULBP3, MIB2, KCNH8, PRDM7, S100A4, PLXND1, GGTLC1, SEMA3D, ZNF689, NUTF2, CTSA, MED17, ZNF101,
LPCAT2, KRT6B, HEY2, ZNF473, NRTN, TADA3, TFCP2L1, RAPH1, GPX3, ZNF92, EHMT2, NSMCE1, TPST2, SLC12A1, H2BC11, NCAN, GALNT13, PCDHGA10, SENP8, NEK5, ZSCAN5A, SLC22A7, IMMP2L, OR52B2, B4GALT7,
EME1, ATXN10, YWHAB, PNLIPRP1, ETV6, HNRNPR, ACSL6, DEPP1, MAN2A2, ZNF433, GRK4, DRD2, ATP5F1A, FAT2, SDHD, STRN3, ACOT12

Decreased fitness (312):
SLC12A6, TSSK3, RBBP7, ZNF430, MCM4, IDS, ZNF655, DGKH, MTHFR, NDUFAF1, PGAM1, UGT2A1, QRSL1, NLRP12, TSC1, ZNF813, ZNF320, SULT2A1, ALYREF, COMT, PLPPR1, P2RX7, GFPT1, UGT2B28, CXCR6,
NELL1, CHDH, WNT4, SLC16A12, NMNAT1, PDE6A, CFLAR, DDX51, USP54, UGGT1, PCDH11X, PLEKHA5, RSPRY1, PTAFR, ADGRL2, PHAX, UGT2B4, KIF1C, RRAGC, SIX4, RNF152, RAB11FIP4, PDE7A, POLD4, ZNF160,
WNK1, PARP12, HSD3BP4, DIP2A, NT5C1B-RDH14, CLK2P1, CENPA, AK3, LILRA4, PPARD, UPF1, MYL12A, ZNF688, MYL12B, MARF1, HMGCS1, TRNT1, TRA2A, NRBP1, NR2F6, GCNT2, EVX1, SYCP2L, ETV7, SP5,
PAK1IP1, GPBAR1, GRM6, PSMA8, KLK4, SLC2A4, RNF141, CCNJ, RASAL1, NUDT1, NAALAD2, LOC390705, PGRMC2, RAB43, ZNF711, PLIN3, USP13, TRIP13, POFUT1, ST6GALNAC6, MGAT1, SARS1, RAB11A, MOGAT1, GJC1,
MAP2K4, INTS3, GCLM, SMAD5, PNPLA8, SSX8P, MYO3B, PAQR8, REG3A, EMP2, FOXM1, ETFDH, TCF4, ZNF197, RGN, IL1R1, HCAR2, CELA2A, CSAD, MAP3K1, DHH, FBXO34, SGCB, ZNF546, COX8A,
S100A3, CHERP, RBBP4, IFNA5, TPCN2, IFNGR1, METRN, FANCD2, CBLB, IFNA21, PRKN, LIN52, SYT3, PMM1, CD163, GSS, PDE12, RHOB, LIMS1, CYP2W1, FBXW4P1, PPP2R3B, KRT79, SNAPC4, SSX1,
CCNG1, LOC647208, FNTA, HIBCH, MXD3, CERT1, HOXD11, CIC, ABL2, AFP, FUT6, CHID1, ARSL, TAS2R45, DDX50, OPA3, ATP5MF-PTCD1, HYOU1, MDC1, EPB41L1, FXN, IFNA8, MMP21, WNT1, IRF2BP1,
ITGA4, ATP2B1, AP4S1, CLDN3, FOSL2, IDH3B, SSX2, GGH, KAT7, IL10, SPIB, ADORA3, PON1, ZNF529, POLM, ZNF585A, AK2, WNT7B, EFNB2, MED14, NEUROG2, H4C13, SLCO1B1, TCOF1, PIK3R2,
TRAFD1, RARA, TRIM41, HSPA1A, SMARCE1, RNF146, RBPJ, CXCL2, PPP1R12B, CLXN, POLR2K, RPP38, FGFR3, RTEL1-TNFRSF6B, DYRK1B, SPRYD7, CPA2, ALPG, H4C9, SLC7A2, LDHA, CASP8AP2, LILRP2, MORC3, HMMR,
ALG5, CRX, GPX1, CCNT1, IFT20, ANKRD29, GPR31, SOX14, ZNF628, MED9, CRCP, NUDT13, ZNF253, ABCD2, BCAP29, ZSCAN20, FERMT1, GAPDH, ALG6, CRYBB1, CLCA4, TUFT1, ZNF281, SERPINA12, TNS3,
GATA4, IFNA14, SLAMF7, MYBL2, MNT, NECTIN3, SSX2B, SLC6A9, IL2RB, NUP58, IKZF2, KCNN2, WFIKKN2, NEFL, TPSD1, ADNP, HUNK, TMOD1, BCOR, TYROBP, BTAF1, PTPN6, PPP2R2A, AMPD3, IL3RA,
FGD5, MCHR2, DMAP1, DRAP1, ZNF48, ISX, PGP, E2F3, ATG4B, IRF1, PAFAH1B1, SRPK1, PLD2, GALR2, SYNRG, HDGFL3, CD79A, OC90, NKIRAS2, SNX15, FAM120A, PRPSAP1, DLK2, TNFAIP8L2-SCNM1, CELA2B,
ENO1, RRM2, GUSBP4, DFFA, PRF1, MAPT, ME2, MCM6, ADORA1, BNC2, POLR1C, NECTIN2
